Organism: Homo sapiens
Source: Enrichr library DisGeNET
Set type: genes associated with a disease
Resource: https://www.disgenet.org

Genes (35):
- RASA2 (RAS p21 protein activator 2)
- PTPN11 (protein tyrosine phosphatase non-receptor type 11)
- BRAF (B-Raf proto-oncogene, serine/threonine kinase)
- RAF1 (Raf-1 proto-oncogene, serine/threonine kinase)
- EFNB1 (ephrin B1)
- HNRNPK (heterogeneous nuclear ribonucleoprotein K)
- SOS2 (SOS Ras/Rho guanine nucleotide exchange factor 2)
- SQSTM1 (sequestosome 1)
- INSR (insulin receptor)
- PSEN1 (presenilin 1)
- ENPP1 (ectonucleotide pyrophosphatase/phosphodiesterase 1)
- MAPT (microtubule associated protein tau)
- TREM2 (triggering receptor expressed on myeloid cells 2)
- A2ML1 (alpha-2-macroglobulin like 1)
- TMEM106B (transmembrane protein 106B)
- OFD1 (OFD1 centriole and centriolar satellite protein)
- SLC26A2 (solute carrier family 26 member 2)
- GATA1 (GATA binding protein 1)
- VCP (valosin containing protein)
- RRAS (RAS related)
- RIT1 (Ras like without CAAX 1)
- GRN (granulin precursor)
- RNU4ATAC (RNA, U4atac small nuclear)
- HRAS (HRas proto-oncogene, GTPase)
- KRAS (KRas proto-oncogene, GTPase)
- COL2A1 (collagen type II alpha 1 chain)
- C9orf72 (C9orf72-SMCR8 complex subunit)
- SOS1 (SOS Ras/Rac guanine nucleotide exchange factor 1)
- CHMP2B (charged multivesicular body protein 2B)
- PIGN (phosphatidylinositol glycan anchor biosynthesis class N)
- ABCC6 (ATP binding cassette subfamily C member 6)
- NRAS (NRAS proto-oncogene, GTPase)
- KAT6B (lysine acetyltransferase 6B)
- LZTR1 (leucine zipper like post translational regulator 1)
- TRIP11 (thyroid hormone receptor interactor 11)

Set: Thickened nuchal skin fold
